# KEGG_MEDICUS_REFERENCE_CLASICAL_CADHERIN_P120_RHO_SIGNALING_PATHWAY

Organism: Homo sapiens
Source: MSigDB 2026.2.Hs, KEGG MEDICUS pathways

Pathway Definition from KEGG: CDH == CDH -> CTNND -> ARHGAP35 -| RHOA. Clasical cadherin-p120-Rho signaling pathway. Pathway ID: N02012. Pathway type: Reference. Pathway class: nt06549 Cadherin signaling.

Members (27):
- CDH8 (cadherin 8)
- CTNND2 (catenin delta 2)
- CTNND1 (catenin delta 1)
- CDH10 (cadherin 10)
- CDH15 (cadherin 15)
- CDH22 (cadherin 22)
- CDH23 (cadherin related 23)
- CDH12 (cadherin 12)
- CDH9 (cadherin 9)
- CDH19 (cadherin 19)
- CDH4 (cadherin 4)
- CDH24 (cadherin 24)
- CDH5 (cadherin 5)
- ARHGAP35 (Rho GTPase activating protein 35)
- CDH2 (cadherin 2)
- CDH17 (cadherin 17)
- CDH7 (cadherin 7)
- CDH6 (cadherin 6)
- RHOA (ras homolog family member A)
- CDH13 (cadherin 13)
- CDH26 (cadherin 26)
- CDH20 (cadherin 20)
- CDH11 (cadherin 11)
- CDH18 (cadherin 18)
- CDH16 (cadherin 16)
- CDH3 (cadherin 3)
- CDH1 (cadherin 1)

Exact source: N02012
